adduct
Homo sapiens, Harmonizome dataset GeneRIF Biological Term Annotations

Set type: biological term
Association: gene-biological term associations from literature-supported statements describing functions of genes
Measurement: association by literature curation

Genes (50):
CA1 SLC22A1 GSTT2 AHR UCHL3 TK1 MPG POLI IGHV1-69 CYP1A1 HSP90AA1 ALB POLH CHRNA5 CABP1 POLB SLC22A3 COMT CABP5 PDIA4 HMGCL CAT POLQ SNCA COX4I1
GSTM1 ADH5 CYP1B1 EP300 JUN GSTP1 ERCC2 SLC22A2 KCNK1 POLK IDO1 ALKBH1 PDIA3 CYP2B6 ATP5F1B TG REV1 PARP1 MAPK8 NAT1 NQO1 POLM NAT2 GLI1 MGMT
